Set: response to bacterium
Species: Homo sapiens
Database: Harmonizome dataset GO Biological Process Annotations 2015
Description: Any process that results in a change in state or activity of a cell or an organism (in terms of movement, secretion, enzyme production, gene expression, etc.) as a result of a stimulus from a bacterium. (Gene Ontology, GO_0009617)
Link: http://amigo.geneontology.org/amigo/term/GO:0009617
Set type: biological process

Genes (193):
DEFB125 IL22RA1 LTF CCR4 STAB2 SPON2 AZU1 DEFB129 DEFB136 IL23A PYCARD PRG2 MUC5B IFNE DCD BAIAP2L1 TIRAP CFP REG3G LBP NOTCH2 GBP6 ACP5 SSC5D HAMP
DEFB123 IL6 PGLYRP2 DEFA6 DMBT1 DEFB132 IL27 IFNB1 DEFB131A PARG PLD1 SYK TMF1 S100A14 VIL1 SELP MR1 TLR3 RBPJ LPO NLRC4 NOD2 CARD9 PLAC8 ADH7
ERAP1 GNLY MAVS DEFB110 BCL3 VGF TLR2 IL27RA IRF8 ADAMTS5 MBL2 DEFA4 DEFB121 CD4 HTN3 TLR6 MYD88 FUCA2 PLA2G2A LOC102724334 CAMP RNF5 ROMO1 DEFB115 DEFB1
ANXA3 DEFB118 P2RX7 GPX2 PELI3 CD47 DEFB124 H2BC11 BPI PRKCD CHIT1 FGB SEH1L DEFB133 LALBA OPTN TLR4 DEFB116 IL10 SPACA3 SERPINB9 SFTPD TLR9 DEFB113 RAB1A
SNX3 DEFB119 IFNG FCN2 DEFB135 TBK1 PGLYRP4 DEFB134 IL12A MMP7 DEFB108B C5AR1 DEFB114 PGLYRP3 LEAP2 IL12B MYO1F DEFA5 GALP NLRP10 MECOM S100A12 RPL39 PLA2G1B IL23R
DROSHA DEFA3 LYST STAB1 DEFB126 ADAM17 FCER1G TNFRSF1A CST11 RNASE3 CCL2 BPIFA1 S100A7 GPX1 SERPINE1 GPR15LG NOD1 FGA SLC11A1 TNFRSF14 CD160 BAIAP2 FGR DEFB128 HTN1
CHGA PPM1D COCH NLRP1 ADAMTS4 MICA CD1D CD36 CCL20 ISG15 GBP2 CXCL13 PPBP DEFB112 LYZ CEBPE LTA H2BC21 SLAMF8 S100A8 WFDC12 RIPK2 CXCL6 NLRP6 TNFSF8
TNF HP RNASE7 ELANE H2BC12 NOS2 HLA-E ANKRD17 TNFAIP8 TLR5 WASL IL6R PGLYRP1 BPIFA2 S100A9 DEFB127 CRP JCHAIN
